# EIF2AK2 (eukaryotic translation initiation factor 2 alpha kinase 2)

Organism: Homo sapiens
Source: KEA3, GTEx.coexp library
Content: genes co-expressed with the kinase across GTEx samples

Co-expressed genes (300):
TMED8, LINC01307, PARP14, ZFP69B, ERCC6L, ZC3H12D, HELB, ZNF93, ANP32E, CCNI2, CENPI, RFC3, TMCC1-DT, WDFY4, STK4, XXYLT1-AS2, NFKBIE, ANP32A, RHEBL1, TNF, FBXO5, WDHD1, SLAMF1, SEMA7A, IL21R,
RAB8B, RPA3, CCDC26, TNFRSF17, LINC01749, IRF5, HMX3, PPAT, MIR3142HG, MKI67, MIR3681HG, BORA, PSMB9, POU2AF1, GPR55, TRAF3, KLLN, ENO1, NCAPD2, KIF2A, LINC01684, LY75, APOBEC3C, IL9R, ERH,
TYMS, ZNF695, IL23R, GRB2, LSM6, IRF4, LINC00158, PIF1, SLAMF7, TAF1A, UBE2L6, CMPK2, PIK3CD-AS2, NUSAP1, SLC9A7, ESCO2, CD70, ZFP69, PLCG2, HMGB2, APOBEC3F, APOBEC3G, MOB1A, IKZF3, HVCN1,
DTX3L, RUMY2, NEK6, C4orf46, TNFSF9, MGAT2, IFIH1, ALG10, TRIM22, LINC00996, MCOLN2, BCAS4, ANKRD33B, NIN, MAD2L1, ITGA4, OAS1, SLAMF6, TMSB15B-AS1, USP18, MYO1G, MLLT3, PRR11, HLA-DOA, TMPO,
PURPL, BTK, SCARNA9, XRCC2, CD86, GPR15, HELLS, RNGTT, CD40, ISG15, CENPM, SPIB, SP100, PAX5, HNRNPC, CENPA, SLX4IP, B3GNT2, TMSB4X, RTP4, ZNF724, CHROMR, EML2-AS1, BTLA, GTF2H2C,
TMEM156, P2RY10, IFI44L, CLEC17A, TLK1, APELA, SPN, PCNA, BATF, NIPA2, TCEA1, RFX5, OR2G6, SPC25, APOBEC3H, MITD1, TLR10, CCR7, DSCC1, FAS, TNFSF11, ENTPD1, MIR5195, SH3KBP1, MAP4K1,
ACTR2, ZNF813, MIXL1, PAICS, TLR7, LINC00426, PGAM1, GPR174, STAT1, MIR155HG, BRCA2, ZNF625, SGO1, POLQ, AURKB, ADAR, TNFRSF8, OR2T3, TEX9, IRAG2, GAPDH, RFX3-DT, SCIMP, GINS4, APOBEC3B,
E2F7, CD48, LINC02909, CHEK1, EED, EXO1, MCM2, P2RY8, POP1, TNFRSF13B, HLA-DPB2, LPXN, RUFY4, IFI44, SLFN12, LINC01258, ZCCHC7, CD80, CD226, NEUROG2, AICDA, CLNK, TRIM34, IFI35, TRAF1,
LINC01732, NBN, RAD51AP1, RAB39A, MND1, FCRLA, KIF14, RAD54B, DOCK2, EPSTI1, SIT1, LINC01215, ZMAT3, LINC01480, LINC01572, ZFP82, LINC01056, STAP1, MX1, RUMY4, MX2, WDFY1, FIRRE, CCNA2, CLECL1,
PTPN22, IRF7, IFIT3, VHL, ATAD5, CENPK, TNFRSF13C, DCAF7, CLEC2D, PCLAF, IFNA2, LINC01694, RRM2, IFIT5, ZNF878, CD79A, EBI3, HMSD, LMNB1, HCG25, WDR76, OAS2, LTA, SCLT1, HLA-DQA1,
LINC02539, FANCB, KLHL9, FLVCR1-DT, PNOC, POT1, PSIP1, GSDME, RFC5, CCR8, PMAIP1, UBE2J1, POU2F2, RUMY1, TNFSF4, TIFA, SAMD9L, ALG1L2, FAM215A, OSTN-AS1, ALG10B, NUP210, RAB3GAP2, TASL, PGBD4,
OAS3, SEPTIN6, HMHB1, MTFR2, BFSP2, STAM-DT, GNGT2, CSTF3-DT, DEPDC1B, TCL1A, LGALS14, SKA1, SNX25, APOBEC3D, FCER2, GLYATL1B, LRP8-DT, VOPP1, FAM111B, TMEM131L, PGK1, EAF2, MYBL2, TUBB, TSPAN33
